Organism: Bos taurus
Source: Gene Ontology annotations
Aspect: biological process
Evidence codes: IBA biological aspect of ancestor

Genes annotated directly (2):
- DSE (dermatan sulfate epimerase): involved in, IBA
- DSEL (dermatan sulfate epimerase like): involved in, IBA

Further genes annotated to more specific terms (22):
- B3GALT6 (beta-1,3-galactosyltransferase 6)
- B3GAT1 (beta-1,3-glucuronyltransferase 1)
- B3GAT3 (beta-1,3-glucuronyltransferase 3)
- CHPF (chondroitin polymerizing factor)
- CHPF2 (chondroitin polymerizing factor 2)
- CHST11 (carbohydrate sulfotransferase 11)
- CHST12 (carbohydrate sulfotransferase 12)
- CHST13 (carbohydrate sulfotransferase 13)
- CHST3 (carbohydrate sulfotransferase 3)
- CHST7 (carbohydrate sulfotransferase 7)
- CHSY1
- CHSY3
- CSGALNACT1
- CSGALNACT2
- GALNS (galactosamine (N-acetyl)-6-sulfatase)
- HYAL1 (hyaluronidase 1)
- HYAL4 (hyaluronidase 4)
- LOC101904377 (beta-glucuronidase-like)
- PXYLP1 (2-phosphoxylose phosphatase 1)
- UGDH (UDP-glucose 6-dehydrogenase)
- XYLT1 (xylosyltransferase 1)
- XYLT2 (xylosyltransferase 2)

GO term: chondroitin sulfate proteoglycan metabolic process
The chemical reactions and pathways involving chondroitin sulfate proteoglycans, which consist of a core protein linked to a chondroitin sulfate glycosaminoglycan. The chondroitin sulfate chain is composed of the repeating disaccharide unit beta-(1,4)-D-glucuronic acid-beta-(1,3)-N-acetyl-D-galactosamine, the latter of which can be O-sulfated.
Identifier: GO:0050654
Synonyms: chondroitin sulfate proteoglycan metabolism; chondroitin sulphate proteoglycan metabolic process; chondroitin sulphate proteoglycan metabolism
Parent terms: is a proteoglycan metabolic process
Child terms with annotated genes: chondroitin sulfate proteoglycan catabolic process (4); chondroitin sulfate proteoglycan biosynthetic process (18)
